# compact myelin

Organism: Homo sapiens
Source: Gene Ontology annotations
Aspect: cellular component
Evidence codes: IBA biological aspect of ancestor; IDA direct assay; IEA electronic annotation

The portion of the myelin sheath in which layers of cell membrane are tightly juxtaposed, completely excluding cytoplasm. The juxtaposed cytoplasmic surfaces form the major dense line, while the juxtaposed extracellular surfaces form the interperiod line visible in electron micrographs.

Genes annotated directly (4):
- MAG (myelin associated glycoprotein): located in, IDA PMID:6200494; IEA
- MBP (myelin basic protein): is active in, IBA
- PMP22 (peripheral myelin protein 22): located in, IEA
- PLLP (plasmolipin): located in, IEA

Further genes annotated to more specific terms (11):
- ANXA2 (annexin A2)
- CLDN19 (claudin 19)
- CLDN5 (claudin 5)
- JAM3 (junctional adhesion molecule 3)
- MARVELD2 (MARVEL domain containing 2)
- MPDZ (multiple PDZ domain crumbs cell polarity complex component)
- NCMAP (non-compact myelin associated protein)
- PALS1 (protein associated with LIN7 1, MAGUK p55 family member)
- PRKCI (protein kinase C iota)
- PTEN (phosphatase and tensin homolog)
- SIRT2 (sirtuin 2)

Identifier: GO:0043218
Parent terms: is a cellular anatomical structure; part of myelin sheath
Child terms with annotated genes: Schmidt-Lanterman incisure (12)
